mannosyl-inositol phosphorylceramide biosynthetic process
Candidozyma auris, Gene Ontology annotations

The chemical reactions and pathways resulting in the formation of mannosyl-inositol phosphorylceramide, any lipid with a phosphodiester bridge between an inositol residue and the ceramide group which contains a phosphoryl (-P(O)=) groups and a mannose derivative.

Identifier: GO:0051999
Synonyms: mannose inositol phosphoceramide biosynthetic process; mannose-inositol-P-ceramide (MIPC) biosynthetic process; mannosyl-inositol phosphorylceramide anabolism; mannosyl-inositol phosphorylceramide biosynthesis; mannosyl-inositol phosphorylceramide formation; mannosyl-inositol phosphorylceramide synthesis
Parent terms: is a mannosyl-inositol phosphorylceramide metabolic process; is a glycosphingolipid biosynthetic process; is a phospholipid biosynthetic process
Aspect: biological process
Evidence codes: IEA electronic annotation

Genes annotated directly (1):
- B9J08_003885: acts upstream of or within, IEA
